# negative regulation of I-kappaB phosphorylation (GO:1903720)

Organism: Homo sapiens
Source: miEAA, GO Annotations indirect mature

microRNAs (43):
- hsa-miR-1293
- hsa-miR-1245a
- hsa-miR-4460
- hsa-miR-4536-5p
- hsa-miR-2355-5p
- hsa-miR-363-5p
- hsa-miR-7847-3p
- hsa-miR-8071
- hsa-miR-20a-5p
- hsa-miR-4286
- hsa-miR-203b-5p
- hsa-miR-6741-5p
- hsa-miR-323a-5p
- hsa-miR-6783-5p
- hsa-miR-6718-5p
- hsa-miR-1287-3p
- hsa-miR-1262
- hsa-miR-6777-3p
- hsa-miR-6731-3p
- hsa-miR-876-3p
- hsa-miR-5684
- hsa-miR-6769a-3p
- hsa-miR-3165
- hsa-miR-106a-5p
- hsa-miR-141-5p
- hsa-miR-4323
- hsa-miR-6880-5p
- hsa-miR-6851-5p
- hsa-miR-4259
- hsa-miR-17-5p
- hsa-miR-6756-5p
- hsa-miR-6736-5p
- hsa-miR-1251-5p
- hsa-miR-6745
- hsa-miR-4701-3p
- hsa-miR-4483
- hsa-miR-140-5p
- hsa-miR-3943
- hsa-miR-4509
- hsa-miR-615-3p
- hsa-miR-4744
- hsa-miR-6766-5p
- hsa-miR-3689d
